# chordate embryonic development

Organism: Mus musculus
Source: Gene Ontology annotations
Aspect: biological process
Further genes annotated only to more specific terms: 876
Evidence codes: IBA biological aspect of ancestor; IEA electronic annotation; IEP expression pattern; IMP mutant phenotype

The process whose specific outcome is the progression of the embryo over time, from zygote formation through a stage including a notochord and neural tube until birth or egg hatching.

Genes annotated directly (8):
- Vezt (vezatin, adherens junctions transmembrane protein): acts upstream of or within, IMP PMID:16199027
- Lims1 (LIM and senescent cell antigen-like domains 1): acts upstream of or within, IMP (results in development of embryo) PMID:15798193
- Usp17lc (ubiquitin specific peptidase 17-like C): involved in, IMP PMID:22984479
- Cenpu (centromere protein U): acts upstream of or within, IMP (occurs in epiblast) PMID:23724000
- Brca2 (breast cancer 2, early onset): acts upstream of or within, IMP PMID:9171368
- Chd7 (chromodomain helicase DNA binding protein 7): involved in, IBA
- Trip6 (thyroid hormone receptor interactor 6): involved in, IEP PMID:10826496
- Brca1 (breast cancer 1, early onset): acts upstream of or within, IMP PMID:9171368

Genes annotated directly: involved in, IEA (5):
Fgfr2, Pkd2, Casp8, Lrp6, Pkd1

Identifier: GO:0043009
Parent terms: is a embryo development ending in birth or egg hatching
Child terms with annotated genes: in utero embryonic development (575); somitogenesis (71); neural plate development (14); neural crest formation (14); neural tube development (197); embryonic skeletal system development (159); pharyngeal system development (34)
